Organism: Homo sapiens
Source: miEAA, miRTarBase mature

microRNAs (1):
- hsa-miR-335-5p

microRNA set: TNNT2
